Gene list: response to inactivity
Species: Homo sapiens
Database: Harmonizome dataset GO Biological Process Annotations 2015
Description: Any process that results in a change in state or activity of a cell or an organism (in terms of movement, secretion, enzyme production, gene expression, etc.) as a result of an inactivity stimulus. (Gene Ontology, GO_0014854)
Link: http://amigo.geneontology.org/amigo/term/GO:0014854
Set type: biological process

Genes (8):
SCN5A, IL10, FBXO32, HDAC4, MYOG, CASQ1, MTMR4, DRD2
